GO term: positive regulation of cytoskeleton organization
Species: Xenopus laevis
Database: Gene Ontology annotations
Description: Any process that activates or increases the frequency, rate or extent of the formation, arrangement of constituent parts, or disassembly of cytoskeletal structures.
Identifier: GO:0051495
Synonyms: positive regulation of cytoskeleton organisation; up regulation of cytoskeleton organization; up-regulation of cytoskeleton organization; upregulation of cytoskeleton organization
Parent terms: is a positive regulation of organelle organization; is a regulation of cytoskeleton organization
Regulates: positively regulates cytoskeleton organization
Child terms with annotated genes: positive regulation of actin filament polymerization (4); positive regulation of microtubule polymerization or depolymerization (3); positive regulation of actin filament bundle assembly (6); positive regulation of centriole replication (1)
Aspect: biological process
Evidence codes: IEA electronic annotation

Genes annotated directly: acts upstream of or within, IEA (4):
- evl.S (Enah/Vasp-like S homeolog)
- fchsd2.L (FCH and double SH3 domains 2 L homeolog)
- evl.L (Enah/Vasp-like L homeolog)
- fchsd1.S (FCH and double SH3 domains 1 S homeolog)

Further genes annotated to more specific terms (14):
arhgef10.L arhgef10.S arhgef10l.L drg1.L limch1.L lpar1.L lpar1.S nck1.L nck1.S nck2.L nck2.S plk4.L spast.L spast.S
